Pathway: EPHA-mediated growth cone collapse
Species: Rattus norvegicus
Database: Reactome, Enrichment Map gene sets
Identifier: 10186335
Note: members projected from human orthologs

Genes (6):
Fyn Lyn Ngef Rhoa Src Yes1
